# pyrimidine-containing compound biosynthetic process

Organism: Macaca mulatta
Source: Gene Ontology annotations
Aspect: biological process
Evidence codes: IEA electronic annotation

The chemical reactions and pathways resulting in the formation of a pyrimidine-containing compound, i.e. any compound that contains pyrimidine or a formal derivative thereof.

Genes annotated directly (3):
- CAD (carbamoyl-phosphate synthetase 2, aspartate transcarbamylase, and dihydroorotase): involved in, IEA
- DHFR (dihydrofolate reductase): involved in, IEA
- F6SNN4: involved in, IEA

Further genes annotated to more specific terms (41):
A0A5F7ZE21, A0A5F7ZFW5, AK9, CDA, CDADC1, CMPK1, CMPK2, CPS1, CTPS1, CTPS2, DCTD, DECR2, DHFR2, DHODH, DTYMK, DUT, HP, MTOR, NME1, NME2, NME3, NME4, NME5, NME6, NME7,
NME9, RRM1, SHMT1, SLC19A2, SLC19A3, SLC25A19, SLC4A7, THTPA, TK1, TPK1, TYMS, UCK1, UCK2, UCKL1, UMPS, UPP1

Identifier: GO:0072528
Synonyms: pyrimidine and derivative biosynthetic process; pyrimidine-containing compound anabolism; pyrimidine-containing compound biosynthesis; pyrimidine-containing compound formation; pyrimidine-containing compound synthesis
Parent terms: is a biosynthetic process; is a pyrimidine-containing compound metabolic process
Child terms with annotated genes: pyrimidine nucleotide biosynthetic process (34); pyrimidine-containing compound salvage (8); pyrimidine nucleobase biosynthetic process (11); thiamine-containing compound biosynthetic process (5); pyrimidine nucleoside biosynthetic process (4)
